negative regulation of PERK-mediated unfolded protein response
Gallus gallus, Gene Ontology annotations

Any process that stops, prevents or reduces the frequency, rate or extent of the PERK-mediated unfolded protein response.

Identifier: GO:1903898
Synonyms: down regulation of endoplasmic reticulum unfolded protein response; PERK signaling; down regulation of PERK branch of UPR; down regulation of PERK-mediated unfolded protein response; down regulation of PKR-like ER kinase signal transduction; down regulation of UPR signaling by PERK stress sensor; down-regulation of endoplasmic reticulum unfolded protein response; PERK signaling
Parent terms: is a negative regulation of endoplasmic reticulum unfolded protein response; is a regulation of PERK-mediated unfolded protein response
Regulates: negatively regulates PERK-mediated unfolded protein response
Aspect: biological process
Evidence codes: IBA biological aspect of ancestor; IEA electronic annotation

Genes annotated directly (2):
- NCK1 (NCK adaptor protein 1): involved in, IBA; IEA
- PTPN1 (protein tyrosine phosphatase non-receptor type 1): involved in, IBA; IEA

Genes annotated directly: involved in, IEA (5):
- DDRGK1 (DDRGK domain containing 1)
- LOC101750560 (uncharacterized LOC101750560)
- HSPA5 (heat shock 70kDa protein 5 (glucose-regulated protein, 78kDa))
- AKT3 (AKT serine/threonine kinase 3)
- ATAD3B (ATPase family, AAA domain containing 3B)
